Organism: Dictyostelium discoideum
Source: Gene Ontology annotations
Aspect: biological process
Evidence codes: IMP mutant phenotype

Genes annotated directly (2):
- rasG (Ras GTPase): acts upstream of or within, IMP (has input DDB_G0288977) PMID:38263885
- sodC (superoxide dismutase): acts upstream of or within, IMP PMID:18768936

Further genes annotated to more specific terms (24):
carA-1 carA-2 carC cln3 ctxA ctxB DDB_G0269546 DDB_G0272192 DDB_G0279823 derl2 exo1 gpaB gpaI gskA krsB nvl pyk3 rab8A rabS racE rasB regA smlA splB

GO term: regulation of protein localization
Any process that modulates the frequency, rate or extent of any process in which a protein is transported to, or maintained in, a specific location.
Identifier: GO:0032880
Synonyms: regulation of cellular protein localisation; regulation of cellular protein localization; regulation of protein localisation
Parent terms: is a regulation of localization
Regulates: regulates intracellular protein localization
Child terms with annotated genes: regulation of establishment of protein localization (12); regulation of protein localization to nucleus (3); negative regulation of protein localization (5); positive regulation of protein localization (4); regulation of protein localization to cell periphery (11); regulation of protein localization to phagocytic vesicle (2); regulation of protein localization to membrane (2); regulation of protein localization to chromatin (1)
